determination of left/right symmetry
Drosophila melanogaster, Gene Ontology annotations

The establishment of an organism's body plan or part of an organism with respect to the left and right halves. The pattern can either be symmetric, such that the halves are mirror images, or asymmetric where the pattern deviates from this symmetry.

Identifier: GO:0007368
Synonyms: determination of left/right asymmetry
Parent terms: is a determination of bilateral symmetry; part of left/right pattern formation
Child terms with annotated genes: epithelial cilium movement involved in determination of left/right asymmetry (1); determination of digestive tract left/right asymmetry (11)
Aspect: biological process
Evidence codes: IBA biological aspect of ancestor; IEA electronic annotation; IMP mutant phenotype

Genes annotated directly (7):
- Moe (Moesin): involved in, IMP PMID:18836316
- Myo31DF (Myosin 31DF): involved in, IMP PMID:16598258; IMP PMID:16598259; IMP PMID:18836316; IMP PMID:20832313; 5 more
- Myo61F (Myosin 61F): involved in, IMP PMID:16598258; IMP PMID:18836316; IMP PMID:22491943; IMP PMID:25659376; 1 more
- CG7568 (uncharacterized protein): involved in, IBA
- emc (extra macrochaetae): involved in, IMP PMID:30624823
- dtr (defective transmitter release): involved in, IBA
- Rho1 (Rho1): involved in, IMP PMID:18836316

Further genes annotated to more specific terms (11):
bsk Ccdc39 dome drn hop puc Rac1 shg Stat92E tin upd1
